Organism: Candida dubliniensis CD36
Source: Gene Ontology annotations
Aspect: biological process
Evidence codes: IEA electronic annotation

Genes annotated directly: acts upstream of or within, IEA (8):
CD36_51020 SNP3 PAN3 CD36_16650 SSU72 DBR1 IRE1 CD36_19430

Further genes annotated to more specific terms (28):
- CD36_04540 (uncharacterized protein)
- CD36_04720 (uncharacterized protein)
- CD36_10400 (cleavage polyadenylation factor subunit)
- CD36_10580 (uncharacterized protein)
- CD36_11810 (U2-type spliceosomal complex subunit)
- CD36_11930 (uncharacterized protein)
- CD36_16930 (cleavage polyadenylation factor subunit)
- CD36_17600 (uncharacterized protein)
- CD36_18520
- CD36_20690 (uncharacterized protein)
- CD36_20950 (U4/U6-U5 snRNP complex subunit)
- CD36_21090 (U2 snRNP complex subunit)
- CD36_26050 (uncharacterized protein)
- CD36_41270 (uncharacterized protein)
- CD36_45900
- CD36_51490 (Nrd1 complex RNA-binding subunit)
- CD36_52900
- CD36_61330 (uncharacterized protein)
- CD36_80120
- CD36_83280 (uncharacterized protein)
- CD36_87390 (E3 ubiquitin-protein ligase)
- ESS1 (peptidylprolyl isomerase)
- PRP3 (U4/U6-U5 snRNP complex subunit)
- PRP45
- PRP8 (U4/U6-U5 snRNP complex subunit)
- SLU7
- SMD3
- TRY2 (Try2p)

GO term: mRNA processing
Any process involved in the conversion of a primary mRNA transcript into one or more mature mRNA(s) prior to translation into polypeptide.
Identifier: GO:0006397
Parent terms: is a RNA processing; is a mRNA metabolic process
Child terms with annotated genes: mRNA splicing, via spliceosome (25); mRNA 3'-end processing (4)
